abdominal lch1 neuron
Drosophila melanogaster, Alliance of Genome Resources curated wild-type expression

Neuron of abdominal lateral monoscolopidial chordotonal organ lch1. Unlike other neurons of the lateral cluster, it fasciculates with branch a of the segmental nerve, rather than joining the intersegmental nerve (Campos-Ortega and Hartenstein, 1997).

Identifier: FBbt:00100024
Synonyms: lch1x neuron; v'ch neuron; v'ch1 neuron
Parent terms: is a larval abdominal segmental nerve neuron; is a larval abdominal nerve sensory neuron; is a larval chordotonal neuron; is a lch1 neuron; is a abdominal sensory neuron

Genes expressed here (4):
- iav (inactive): (third instar larval stage, in situ reporter) PMID:21931740
- IFT46 (Intraflagellar transport 46): (larval stage, in situ reporter) PMID:15137945
- nompC (no mechanoreceptor potential C): (third instar larval stage, in situ reporter) PMID:21931740; (larval stage, in situ reporter) PMID:20696376
- Oseg2 (Outer segment 2): (larval stage, in situ reporter) PMID:15137945
